Organism: Homo sapiens
Source: miEAA, GO Annotations indirect mature

microRNAs (114):
hsa-miR-1206 hsa-miR-124-3p hsa-miR-1246 hsa-miR-1277-5p hsa-miR-1281 hsa-miR-1343-3p hsa-miR-135b-3p hsa-miR-145-3p hsa-miR-190a-3p hsa-miR-224-3p hsa-miR-23a-5p hsa-miR-23b-5p hsa-miR-2682-3p hsa-miR-26b-5p hsa-miR-302a-5p hsa-miR-3121-5p hsa-miR-3134 hsa-miR-3148 hsa-miR-3190-3p hsa-miR-330-5p hsa-miR-335-5p hsa-miR-34a-5p hsa-miR-3674 hsa-miR-3688-3p hsa-miR-369-3p
hsa-miR-374a-5p hsa-miR-374b-5p hsa-miR-376c-3p hsa-miR-410-3p hsa-miR-4289 hsa-miR-4302 hsa-miR-4320 hsa-miR-4435 hsa-miR-4485-5p hsa-miR-4694-3p hsa-miR-4695-3p hsa-miR-4752 hsa-miR-4755-3p hsa-miR-4760-5p hsa-miR-4772-3p hsa-miR-4773 hsa-miR-4789-3p hsa-miR-4802-3p hsa-miR-498-5p hsa-miR-5011-5p hsa-miR-522-3p hsa-miR-548a-5p hsa-miR-548ab hsa-miR-548ac hsa-miR-548ad-5p
hsa-miR-548ae-3p hsa-miR-548ae-5p hsa-miR-548ah-3p hsa-miR-548aj-3p hsa-miR-548ak hsa-miR-548am-3p hsa-miR-548am-5p hsa-miR-548ap-5p hsa-miR-548aq-3p hsa-miR-548aq-5p hsa-miR-548ar-5p hsa-miR-548as-5p hsa-miR-548au-5p hsa-miR-548av-5p hsa-miR-548ay-5p hsa-miR-548b-5p hsa-miR-548bb-3p hsa-miR-548bb-5p hsa-miR-548c-5p hsa-miR-548d-3p hsa-miR-548d-5p hsa-miR-548h-3p hsa-miR-548h-5p hsa-miR-548i hsa-miR-548j-3p
hsa-miR-548j-5p hsa-miR-548k hsa-miR-548l hsa-miR-548o-5p hsa-miR-548u hsa-miR-548w hsa-miR-548x-3p hsa-miR-548y hsa-miR-548z hsa-miR-559 hsa-miR-5692b hsa-miR-5692c hsa-miR-6077 hsa-miR-6124 hsa-miR-633 hsa-miR-644a hsa-miR-6516-3p hsa-miR-660-3p hsa-miR-670-3p hsa-miR-6717-5p hsa-miR-6736-3p hsa-miR-6742-3p hsa-miR-6781-3p hsa-miR-6783-3p hsa-miR-6791-3p
hsa-miR-6819-3p hsa-miR-6829-3p hsa-miR-6833-5p hsa-miR-6852-5p hsa-miR-6877-3p hsa-miR-6890-3p hsa-miR-7-5p hsa-miR-7156-3p hsa-miR-7161-5p hsa-miR-7845-5p hsa-miR-8053 hsa-miR-8054 hsa-miR-8061 hsa-miR-939-3p

microRNA set: phospholipase inhibitor activity (GO:0004859)
